Organism: Danio rerio
Source: ZFIN single-gene phenotypes, by affected structure or process
Aspect: zebrafish anatomy

Genes whose perturbation gives this phenotype (1):
- axin1 (axin 1): (immature) axin1<tm213/tm213> ZDB-PUB-141024-3

Phenotype: replacement tooth 4V
Ceratobranchial 5 tooth which is posterior to tooth 3V and anterior to tooth 5V in the ventral tooth row.  This tooth develops from the dental epithelium  at the position of  primary tooth 4V.
Identifier: ZFA:0005852
Parent terms: is a ceratobranchial 5 replacement  tooth; part of ventral tooth row
